KLF16 (KLF transcription factor 16)
Homo sapiens, ChEA3 tissue library, fibroblast

Content: genes co-expressed with the factor in samples of this tissue

Co-expressed genes (300):
SCAF1, ERF, GNB2, ARHGDIA, NELFB, PPP6R1, MAP7D1, ATAD3A, ZNF865, CEP170B, LRFN4, DAPK3, REXO1, FSCN1, SCRIB, FURIN, TSC22D4, SLC4A2, INTS1, AP2A1, GNA11, GIPC1, PRKCSH, INF2, NACC1,
U2AF2, LMF2, TGFB1, ANAPC2, RPS6KA4, SYDE1, DGKZ, PIEZO1, PRKACA, BCAR1, WIZ, PTMS, MAPKAPK2, CIC, RAVER1, TMEM250, NIBAN2, MGAT4B, RAB35, MYO9B, PPP1R12C, CARM1, BAG6, PTPA, PPP1R18,
MGRN1, GSK3A, ZDHHC8, ZNF598, PNPLA6, RABL6, SKI, DVL1, USF2, CAPN15, FBRS, UBALD1, VARS1, NCOR2, PPDPF, TELO2, SF3A2, FZR1, YKT6, ANKRD52, GNAI2, ZYX, TRAF7, CSNK1G2, TMEM259,
UPF1, MLLT1, SLC2A4RG, PRR12, RAB5C, CLPTM1, FKBP10, TMEM240, CDC42EP1, DLST, GRK2, CTDNEP1, CENPB, SH3BP5L, CLUH, ARHGEF1, SYMPK, ZNF787, ATXN7L3, GAS2L1, AKT1, HOMER3, CLSTN1, RANGAP1, GNB1,
TTYH3, SENP3, PPP1R9B, MOGS, KCTD17, MINK1, BCL9L, ATN1, AKT1S1, PCNX3, HNRNPUL2-BSCL2, PRRC2A, CIZ1, IRAK1, GRINA, EHD1, EHBP1L1, VAV2, SORBS3, ARHGAP23, TBC1D10B, PACS1, LASP1, SCYL1, PLCB3,
AP2A2, SGTA, HGS, RPTOR, EIF4G1, PTBP1, ZMIZ2, PES1, SF1, TAOK2, BTBD2, SART1, EPN1, CCAR2, SLC16A3, DRAP1, MTA1, HIRA, SCARF2, SLC39A7, RAB11FIP5, FLNA, CDC42BPB, P4HB, RIC8A,
UBTF, CD151, TFE3, ATXN2L, TLE5, RAB1B, GDI1, MBOAT7, GPC1, TMED9, UBA1, ZNF653, PSMD3, PHRF1, ERGIC1, ACTN4, RRBP1, ARFGAP1, CHTF8, EMILIN1, PXN, SDF4, TEKTIP1, TSPAN17, MAP2K2,
DBN1, CDC37, STX5, RAB11FIP3, LRRC59, PIP5K1C, TMEM184B, SMTN, CTSZ, BOP1, ZNF777, CSPG4, GANAB, P3H3, RAPGEF1, MED25, KDELR1, INPPL1, CACTIN, CAVIN1, RIPOR1, MARK4, CHPF2, GTPBP6, DCAF15,
STRN4, MBD3, APH1A, NCLN, SPINDOC, SEC61A1, CTXN1, CANT1, LIMK1, PLEC, ATP13A1, SLC38A10, UBXN6, AP1S1, H2AX, SUPT5H, GNA12, USP5, GTF2H4, PLEKHM2, SZRD1, XAB2, NLGN2, LEMD2, MPRIP,
KIFC3, DHX37, SAMD4B, ELK1, DNAJB2, ZBTB7B, GALNT2, VASP, PLXNB2, ZNF628, CAPN1, POFUT2, EML3, EMD, UBE2Z, SELENON, SH3GL1, INO80E, RASA3, LAMP1, ZC3H7B, SRRT, KLC2, SEC16A, PKN1,
FLNC, ANXA6, TRIP6, FLII, PPP1R14B, WDTC1, SRC, TNPO2, SLC38A12, FKBP8, TNK2, ZNF710, COL6A2, CHPF, CD81, ZNF358, FBXL19, MMP14, SRF, VASN, TBKBP1, RAI1, CLIP2, PIK3R2, EVI5L,
DLGAP4, NUCB1, DNM2, NFE2L1, CTC-281F24.5, CASKIN2, MYO1C, KHSRP, ULK1, MICALL1, MAZ, MEF2D, BAX, SMG5, CPTP, ZNF205, LLGL1, PFKL, TCF3, VPS37C, ZBTB12, RFNG, BAHD1, SACK1G, RIN3
